Drug-Induced Liver Injury
Homo sapiens, miEAA, MNDR precursor

microRNAs (141):
hsa-let-7a-1, hsa-let-7a-2, hsa-let-7a-3, hsa-let-7f-1, hsa-let-7f-2, hsa-mir-1-1, hsa-mir-1-2, hsa-mir-101-1, hsa-mir-101-2, hsa-mir-103a-1, hsa-mir-103a-2, hsa-mir-103b-1, hsa-mir-103b-2, hsa-mir-105-1, hsa-mir-105-2, hsa-mir-1184-1, hsa-mir-1233-1, hsa-mir-1233-2, hsa-mir-124-1, hsa-mir-124-2, hsa-mir-124-3, hsa-mir-125b-1, hsa-mir-125b-2, hsa-mir-128-1, hsa-mir-128-2,
hsa-mir-1285-1, hsa-mir-1285-2, hsa-mir-129-1, hsa-mir-129-2, hsa-mir-1302-1, hsa-mir-1302-2, hsa-mir-1302-3, hsa-mir-1302-4, hsa-mir-1302-5, hsa-mir-1302-6, hsa-mir-1302-7, hsa-mir-1302-8, hsa-mir-133a-1, hsa-mir-133a-2, hsa-mir-135a-1, hsa-mir-135a-2, hsa-mir-138-1, hsa-mir-138-2, hsa-mir-151a, hsa-mir-153-1, hsa-mir-153-2, hsa-mir-16-1, hsa-mir-16-2, hsa-mir-181a-1, hsa-mir-181a-2,
hsa-mir-181b-1, hsa-mir-181b-2, hsa-mir-194-1, hsa-mir-194-2, hsa-mir-196a-1, hsa-mir-196a-2, hsa-mir-1972-1, hsa-mir-199a-1, hsa-mir-199a-2, hsa-mir-19b-1, hsa-mir-19b-2, hsa-mir-203a, hsa-mir-218-1, hsa-mir-218-2, hsa-mir-24-1, hsa-mir-24-2, hsa-mir-26a-1, hsa-mir-26a-2, hsa-mir-29b-1, hsa-mir-29b-2, hsa-mir-30c-1, hsa-mir-30c-2, hsa-mir-3130-1, hsa-mir-3130-2, hsa-mir-3179-1,
hsa-mir-3179-2, hsa-mir-3179-3, hsa-mir-320b-1, hsa-mir-320b-2, hsa-mir-320c-1, hsa-mir-320c-2, hsa-mir-320d-1, hsa-mir-320d-2, hsa-mir-329-1, hsa-mir-329-2, hsa-mir-371a, hsa-mir-376a-1, hsa-mir-376a-2, hsa-mir-378d-1, hsa-mir-378d-2, hsa-mir-450a-1, hsa-mir-450a-2, hsa-mir-451a, hsa-mir-486-1, hsa-mir-509-1, hsa-mir-509-2, hsa-mir-509-3, hsa-mir-512-1, hsa-mir-512-2, hsa-mir-513a-1,
hsa-mir-513a-2, hsa-mir-514a-1, hsa-mir-514a-2, hsa-mir-514a-3, hsa-mir-515-1, hsa-mir-515-2, hsa-mir-516a-1, hsa-mir-516a-2, hsa-mir-516b-1, hsa-mir-516b-2, hsa-mir-518a-1, hsa-mir-518a-2, hsa-mir-519a-1, hsa-mir-519a-2, hsa-mir-521-1, hsa-mir-521-2, hsa-mir-526a-1, hsa-mir-526a-2, hsa-mir-548a-1, hsa-mir-548a-2, hsa-mir-548a-3, hsa-mir-548d-1, hsa-mir-548d-2, hsa-mir-550a-1, hsa-mir-550a-2,
hsa-mir-550a-3, hsa-mir-550b-1, hsa-mir-550b-2, hsa-mir-663a, hsa-mir-664a, hsa-mir-7-1, hsa-mir-7-2, hsa-mir-7-3, hsa-mir-9-1, hsa-mir-9-2, hsa-mir-9-3, hsa-mir-92a-1, hsa-mir-92a-2, hsa-mir-941-1, hsa-mir-941-3, hsa-mir-941-4
